PMC9580020-tx2c00131 Si 003.xlsx-Fig 5A data-HIF1a Chan 2X Up And Down Reg
Homo sapiens, Enrichr library Rummagene signatures

Study: PMC9580020
Set type: gene sets mined from supplementary tables of open-access papers
Resource: https://rummagene.com/

Labelled up (148):
ABCA4, ACAP1, ADCY5, ADGRE2, ADGRE5, AK4, AK4P3, AKR1B10, AKR1B15, ALDOC, ALOXE3, AMPD3, ANG, ANGPTL4, ANKZF1, AXL, BHLHE40, BNIP3, BNIP3L, BOC, CALHM6, CARNS1, CCL28, CCN5, CCNG2,
CFAP251, CHAC2, CIART, COL13A1, COL17A1, CSF1R, CYP1A1, CYP1B1, DAPK2, DDIT4, DOK3, DPP4, DPYSL3, DPYSL4, EBF2, EDN2, EFEMP2, EFNA3, EGLN3, ENO2, ERO1A, ERRFI1, FAM162A, FBN2, FGD5,
FOS, GPR155, HDAC9, HEY1, HILPDA, HK2, HOXA13, HOXA4, IL17C, IL1RN, ISM1, ISM2, JPH2, KCTD11, KDM3A, KRT15, LOX, LPIN3, LRP1, LRP4, LY6D, MAB21L3, MXI1, MYO7A, NDRG1,
NIM1K, NKX3-1, NOD2, NPC1L1, NYAP1, OVOL2, P4HA1, P4HA2, PADI1, PADI2, PAG1, PCP2, PCP4L1, PDK1, PDZD7, PFKFB3, PFKFB4, PGM1, POFUT4, PPARGC1B, PPFIA4, PPP1R3E, PPP1R3G, PRELID2, PRKAA2,
PRKCG, PSMB9, PTPRN, QSOX1, RASD2, RIMKLA, RNASE4, RNF122, RORA, RORC, RRAGD, SCNN1B, SCNN1G, SEMA5B, SERPINA12, SERPINA9, SFXN3, SH2D4B, SH3GL3, SLC28A1, SLC2A12, SLC2A14, SLC2A3, SLC35F3, SLC45A1,
SLC6A19, SMAD9, SPNS2, SPRY1, SPRY4, STYK1, TCAF2, TCAF2C, TFR2, TH, THEMIS2, TMEM145, TMEM156, TMEM45A, TMEM74B, TNNI2, TRIM29, UCN, UPK1A, VANGL2, VTCN1, WSB1, ZNF395
